mmu-miR-3095-3p
Mus musculus, Enrichr library miRTarBase 2017

Set type: experimentally supported targets of a microRNA
Resource: http://mirtarbase.mbc.nctu.edu.tw/

Genes (16):
- Gpx5 (glutathione peroxidase 5)
- Slc38a8 (solute carrier family 38, member 8)
- Ccdc97 (coiled-coil domain containing 97)
- Nr2c1 (nuclear receptor subfamily 2, group C, member 1)
- Nebl (nebulette)
- Mrtfb (myocardin related transcription factor B)
- Tnfrsf1b (tumor necrosis factor receptor superfamily, member 1b)
- Sik3 (SIK family kinase 3)
- Slc25a41 (solute carrier family 25, member 41)
- Tgfbr3 (transforming growth factor, beta receptor III)
- Dusp8 (dual specificity phosphatase 8)
- Nfatc4 (nuclear factor of activated T cells, cytoplasmic, calcineurin dependent 4)
- Hecw1 (HECT, C2 and WW domain containing E3 ubiquitin protein ligase 1)
- Gcsam (germinal center associated, signaling and motility)
- Ppp1r9b (protein phosphatase 1, regulatory subunit 9B)
- Ago4 (argonaute RISC catalytic subunit 4)
